Organism: Homo sapiens
Source: Enrichr library BioPlex 2017
Set type: proteins that physically interact with the named protein or belong to its complex
Resource: http://bioplex.hms.harvard.edu/

Genes (22):
LILRB4, GDNF, PDGFD, PRICKLE3, NEU4, GLIPR1L2, CUTA, RMND5A, MRPL4, JPH4, BMP1, MPP2, GPS2, MMP7, PIGT, PRG3, CCDC120, TIGD5, CRIPTO, NDUFS6, INSL6, PRG2

Gene set: C17orf39
